Disease: Carney complex
Species: Rattus norvegicus
Database: Alliance of Genome Resources disease annotations
Description: A syndrome characterized by myxomas, spotty pigmentation of the skin and endocrine overactivity.
Identifier: DOID:0050471
Synonyms: CAR; Carney complex, type 1; Carney complex, type 2; Carney complex, type I; Carney complex, type II; Carney Myxoma Endocrine Complex
Parent terms: is a autosomal dominant disease; is a syndrome; is a Skin Abnormalities; is a Myxoma; is a Multiple Abnormalities
Evidence codes: IEA electronic annotation

Associated genes (2):
- Myh8 (myosin heavy chain 8): implicated via orthology, IEA based on MYH8 (Hsa)
- Prkar1a (protein kinase cAMP-dependent type I regulatory subunit alpha): implicated via orthology, IEA based on PRKAR1A (Hsa), Prkar1a (Mmu)
